Major depression, single episode
Homo sapiens, DisGeNET, all sources

UMLS: C0024517
Class: Mental or Behavioral Dysfunction

Score 0.3 or more (9):
HTR1A, HTR2A, DRD2, S100A10, TPH1, HSPA1A, HSPA1B, HSPA1L, KYAT3

Score 0.1 to 0.3 (6):
APOA1, APOA4, HTR2C, NOS1, CRTC1, SLC6A4

Score below 0.1, mostly text-mined (27):
- BDNF (brain derived neurotrophic factor)
- TNF (tumor necrosis factor)
- WASF1 (WASP family member 1)
- APOE (apolipoprotein E)
- TSPO (translocator protein)
- CACNA1C (calcium voltage-gated channel subunit alpha1 C)
- CREB1 (cAMP responsive element binding protein 1)
- CRHR1 (corticotropin releasing hormone receptor 1)
- FKBP5 (FKBP prolyl isomerase 5)
- GATA3 (GATA binding protein 3)
- GSK3B (glycogen synthase kinase 3 beta)
- HTR1B (5-hydroxytryptamine receptor 1B)
- IL10 (interleukin 10)
- MAOA (monoamine oxidase A)
- PRL (prolactin)
- S100B (S100 calcium binding protein B)
- TAT (tyrosine aminotransferase)
- VEGFA (vascular endothelial growth factor A)
- XBP1 (X-box binding protein 1)
- CLOCK (clock circadian regulator)
- PDLIM5 (PDZ and LIM domain 5)
- PPARGC1A (PPARG coactivator 1 alpha)
- TARDBP (TAR DNA binding protein)
- TRIT1 (tRNA isopentenyltransferase 1)
- ATF7IP (activating transcription factor 7 interacting protein)
- MIXL1 (Mix paired-like homeobox)
- ECT (centralopathic epilepsy)
